Organism: Mus musculus (genes given as human orthologs)
Source: Harmonizome dataset Allen Brain Atlas Adult Mouse Brain Tissue Gene Expression Profiles
Set type: tissue
Association: gene-tissue associations by differential expression of gene across tissues
Measurement: gene expression by in situ hybridization

High expression (570):
SGCG, OR9A2, HESX1, PCDH17, CTNNA3, P2RX1, SCML4, HEATR1, METTL1, ARHGAP4, PBX1, GPR87, GLG1, TBCK, DDX19B, COMMD8, TTLL4, ESR1, OXT, NTS, PGR, CALCR, NDFIP1, BLCAP, ANKRD65,
MARCHF7, ENO4, PRMT1, NR2F2, GDPD2, ACTRT2, COQ8B, ATXN7L3B, GRIK1, GPR101, CCNJ, ING5, STARD3NL, CAV3, GREB1, RNF133, VAX1, RPN2, CRIM1, RBBP6, TCF3, AVP, ACVRL1, ARHGAP27, FRMPD2,
ZFP57, TMEM190, TCEA2, CADM1, MESD, RFTN1, EFNA5, KLHL36, P3H3, PDZRN4, GAL, CCT6B, TEX22, RPL35, CASD1, ULK3, CHD1L, FSTL5, CDK5RAP1, TRH, RXFP3, KRT8, DNAJA4, NFKBID, GPC3,
FXYD4, AMY2B, DICER1, SFXN1, BRWD1, CD38, PIERCE2, DNAJC11, GEM, C19orf44, RBM14, MEST, SHISA2, C14orf180, DERL2, FNDC9, FAM20B, NPB, USP11, UBA1, CYB561A3, ITGB3, NYNRIN, SYT10, RSBN1L,
IFI44L, KDM5A, POLA1, FCRLA, DNAH1, RPL3L, ACY1, SPEF2, GNL3L, PACC1, HDAC6, SPINT2, PPM1M, PARP8, TMEM215, EFCAB9, AHCY, CNN2, ABCD1, ZMYM6, BUB3, PPP1R14C, CRELD2, RNF186, PCDH8,
GABRQ, ACO1, POLQ, RPL5, CREB1, TXNDC2, RPS26, P2RY6, MAP6D1, SENP7, RHBG, FOXD4, ZMYM3, PCDH18, IQCB1, OPRK1, BORCS5, C16orf54, ZNF383, B3GNT1, SNTB2, FSCN2, ARL5B, RNPC3, NGB,
ERP29, ADAM30, GPR50, RPN1, KCNK16, CD99L2, SPINK5, MTNAP1, POU2F2, ARL4A, CHORDC1, THBS1, GALR2, ARVCF, SSH1, NUDT16, SIGIRR, NXF1, SPCS2, TP53BP1, SSBP4, FAM13C, HSD3B1, FBXO10, COL4A3,
GSX1, RWDD2A, TFAP2E, ARHGAP36, KPRP, ABCB7, CBX7, DONSON, S100PBP, SLC67A1, MAGED1, OTP, FGF23, CPB2, NIPAL3, SDK1, NUP88, PLA2G4F, MEMO1, CMTR1, TCTN2, MAGOHB, REV3L, DYNC2H1, RPS3,
TUBG2, ESR2, RPL23, RAB9B, RPS12, NIPAL4, GCLC, INHBE, GALR1, SLC13A1, PEG10, ABCB10, FXYD6, GEMIN5, ICA1L, ITGA2B, EEF1B2, NTAQ1, N4BP1, DLK1, MUC15, SARAF, NLGN2, CDC7, PODXL2,
ZDBF2, DNTT, CCDC39, ODAD4, HPGDS, OR4C45, ZFR, TMEM161B, PKD2L2, TRPC5, TAAR5, ASB7, OIT3, ARMC10, CIRBP, RAB27B, MTMR6, TLX2, GPLD1, MZF1, RPS21, FAM120C, NKTR, CDK2, MIS12,
RSPO1, AGPAT1, APOA1, TOM1, RCN1, PNOC, N4BP2L2, JMJD8, RABIF, FGD6, N4BP2L1, RRM1, UNC5D, ASIC3, LRRC36, MBD3L1, CPLANE1, AWAT1, CIB2, ITGB6, KLHDC8B, ANKRD1, CCDC180, SRSF2, BAG2,
CNTNAP4, RPS19, KTI12, GAD2, LOC728763, SCG2, DOCK6, NNAT, QPCTL, NT5C1B, USP27X, ILF3, PEX7, FRAT1, SRSF1, RAB4B, TXNDC5, CEMIP2, ABCD3, GART, EPYC, CASTOR1, ANGPT1, ECEL1, EPX,
CD300C, LECT2, CNGA4, RNASE13, PPWD1, MAN2C1, NCR1, AP4M1, BSDC1, TARBP2, GPR22, ZNF483, CYB561D1, BPIFA1, ANKRD39, AR, ADAMTS18, TFDP1, MYO15A, GALNS, KIAA1328, PCSK1N, PCDH11X, TAC3, GABRG1,
GALNT16, DYNLRB1, FGF14, PRPF3, LZTFL1, PRMT2, ZNF518A, INTS8, NAA30, HPS1, SPINK1, SWI5, MYD88, SLC5A8, DCP1B, XRRA1, GC, BEX1, PPP1R3A, ADAMTS12, RNF183, USP24, VCPKMT, CREB3L2, ASB15,
OR51A7, YME1L1, RPS7, MC4R, EXOSC6, GET1, TMEM209, TMEM9, QNG1, NOP56, YIPF7, GNB2, RABL2A, RAD1, SAMD14, ACADVL, MTTP, NKAPD1, GPX3, TMEM183A, AGPAT5, SETD5, GRTP1, EPM2AIP1, SYTL4,
MAP3K11, CUTC, LTF, RHBDD2, PRPF6, WSB1, PDIK1L, TRA2B, ITIH3, MYCBP2, C4orf33, GTF2H2, KLHL21, TSR2, ZCCHC12, HOXA10, FHL1, REG4, TMPO, ARSK, RALB, HUWE1, RGS16, SLC25A34, COL4A4,
ST7, CFAP410, MYG1, OR4K5, TRIM55, LIMS2, SURF4, PRPSAP1, COLEC11, RFXANK, ANKRD2, PRG3, ADISSP, RESP18, KLF15, BAIAP3, FTSJ3, TRMT2A, IFT81, CPSF7, ECE2, IFT74, TMEM179, HAL, PGRMC1,
SLC37A1, UTP15, ANAPC4, CATSPERB, CD247, LMBR1, BCL3, HNF4A, TMEM119, CDKN2C, PTBP1, TBC1D10C, TENT5A, BBX, TMEM164, IFIT1B, C1QTNF6, SLC44A2, UBE3A, PRPSAP2, GNPDA2, HSD11B1, SSR1, TRO, STARD4,
MORN1, MFSD2A, RPA3, NRSN1, NT5E, OR51I2, LGALS12, CYB561D2, CTSK, MAGEL2, RPL19, PCDHGC4, DDX39B, ASB4, RNF215, PLIN5, STEAP3, SMARCA1, PAK3, CPSF4L, ATP13A4, LAMA4, CD8B, VAV1, CENPM,
CLCA2, GALNTL6, PHF13, CRHR2, TDRD1, SGSM1, POMGNT2, TNPO1, BAHCC1, ORMDL1, CRTC3, ADAM28, CYP21A2, HERC1, DNMT1, MANSC1, TEX47, TBL3, XPC, BLOC1S2, CNPY4, TXNDC11, WDPCP, ETNPPL, PCYOX1,
RSPH3, GPR17, RTL3, RER1, CCDC15, PAK2, MAGEH1, XPO6, PHC3, SH3KBP1, ERI1, LOC728392, PLA2R1, GPR62, PRSS57, ZBTB5, SAMSN1, SP4, PTPRO, CTXN2, SNAPC2, ATP13A5, SEC61A2, PLA2G6, WT1,
TOPORS, PLCD3, XPO1, MBL2, TMX1, ALOX15, TFCP2, ISL2, ARL10, ZMYND15, TSPAN10, RPS15, FHAD1, ATOH1, TNFSF15, MKLN1, CD200, IL36A, PNCK, PAFAH1B2, NPR2, ADCY6, XBP1, PFDN5, SLC5A11,
HORMAD2, CRB1, GSTP1, BMP10, ALPI, CYP4F22, SRSF3, CYBB, REG1B, MARCKSL1, SPMAP1, LHX9, AMIGO2, GP2, AWAT2, CDHR5, HOXA3, C1orf54, TTLL8, ISYNA1

Low expression (647):
MAN2A1, MCTS1, KAZALD1, ACTL6A, TDRD9, ZNF180, RAB3IP, SCNN1B, CPS1, ZC3H4, HPGD, SLC34A3, P3H2, MBD1, PFAS, TMEM267, TSNAXIP1, SMC2, PACRG, KCNJ11, NAALADL2, TRIM33, ELP4, CEP43, NMRK2,
PRCP, KANSL1L, CFAP221, CYP2R1, ENO1, DCLK1, CAPN1, RWDD1, MYBPHL, DCAF5, CYP3A7, SHMT2, OR7A17, ARHGEF28, SAMM50, DNA2, MCM2, BZW2, GNB5, PGBDF, MLXIP, TFDP2, MTHFD2L, CDC37, CCDC154,
DDX51, TSEN54, KIAA0825, ZBTB10, SHISA4, GK5, STAG1, FAF1, TOMM22, ADCY1, AMZ1, BTBD1, PBK, LMOD2, CD164L2, UBE2G1, HAUS3, CHCT1, PATJ, TEX26, PDE7A, GTF2E1, RHOH, LATS2, TSTD1,
UBXN2B, SOAT1, TOB2, ERF, STK39, DTD2, RHOU, CDK5RAP2, ASAP1, NOTCH1, MYLK3, WFDC8, NOX1, FXYD3, TMEM107, SORT1, GPR151, NPAS3, PPP2R1B, WWP1, UEVLD, RPS6KA3, TMC2, ARHGAP10, EPN3,
HKDC1, DMGDH, CEP72, CELSR2, CCNI, ARHGEF37, INTS6L, RBM44, NTNG2, SNF8, KRT73, TFEC, RP1, HDAC1, BAP1, KIF20A, AGTPBP1, PRKAA2, RNF182, KMT5A, CD177, OR51I1, DDX49, NCKAP1, MTPAP,
SPATC1, RAD52, ZDHHC24, WASF3, CCT8L2, ACP3, PTCD3, CD2, LRIG2, DGLUCY, VPS13A, ADGRE1, ZFP62, POLR3A, KRT76, QTMAN, PODN, MORN5, PDGFA, TBP, SLC37A4, TTBK1, ZMAT3, KLHDC7A, CISD3,
TCF19, PAN2, NCAPD2, COLGALT2, MCC, ARHGEF2, CDS1, FUT2, SLC4A7, TMEM87A, SERF2, PPP1R3D, IPO11, UBE2D1, GZMK, HCFC1R1, LAMTOR3, LIG4, CCDC43, LYSET, KDM7A, GPR152, METTL24, RTF2, KYAT3,
BTBD10, DNAH14, SERPINA9, DEXI, SLC29A2, IKZF5, HARBI1, TMEM69, PYGO2, CCDC93, PLGRKT, SHPK, CFAP57, TREML2, TRAK1, NCAPD3, JAK2, MRO, OR51T1, PRKAG1, JAG1, INSR, HERPUD2, INSYN1, NYAP2,
SV2B, TMEM243, C2orf69, ARL14EPL, ACY3, ADAMTS17, FBXL15, ODAD1, GTPBP1, CRY1, PPP1R14B, NUDT12, ARL8B, MREG, IRAG2, SGMS2, ZBTB26, JMJD4, FGFBP3, CCNG2, MTHFD1, PPP2R2A, SCRN3, DDX4, CRIPT,
GPR155, KCNJ3, CHRNA5, TAF7L, PPP3CC, DPH1, ZP3, ZCCHC4, NFIC, EHMT2, ACVR1, GDF7, DUSP5, ATXN3, PAX5, SYDE1, GLT8D2, ZNF382, NBEAL2, TIGAR, CCDC68, NLRP4, NDUFA3, BTBD8, SMG8,
PRRG1, MAP1LC3A, DUOX1, ITSN2, DUSP13B, ARL6IP6, C11orf87, UGT1A6, UPP1, CORO1B, RAB23, COQ8A, FOXI1, GRAMD1B, KIF1C, CPD, ST3GAL6, BARX1, RASL12, GNAL, TAF2, EIF3J, PLS1, RNF181, SIAH2,
KCNMA1, TP63, CLGN, POLG, ALOX12B, ZFP2, ATP8B1, LSMEM1, SIRPB1, HOXD1, BAG5, CCBE1, LARP6, TRIML1, KRT35, SCUBE3, EIF1AY, INPP4A, TSPAN5, RXFP4, GPR12, OTOP2, AKR1C3, ZSWIM4, KRT77,
PHF24, PRRT3, ZNF174, MARK1, SKP2, PGBD5, SAE1, UBAC1, MKKS, H3C8, DNAI1, ASAH2, PLPP6, CACNB4, ATG9A, IQCK, COL5A1, CD22, NADK2, SERTAD3, SYNRG, NQO2, STRIP2, CCDC174, CKM,
NOTUM, SPA17, SYTL2, FAM131B, CLTRN, ABHD6, TNMD, SEC14L4, BRI3, MED23, BRAF, LRRC61, PKLR, CD40LG, FTH1, ITIH4, SWSAP1, F5, GDPD5, FES, SLC25A37, WDR76, ICA1, PCCB, CYP27B1,
SLC24A2, MAP7D3, NKIRAS1, TSPAN12, MAP1A, MFAP3L, ENY2, ZKSCAN3, GNA12, AMPH, OTUD4, PPM1H, TCEAL5, LDHC, EXOC6B, OR1M1, CBX8, AVPR2, SUDS3, ANKRD12, CACNG7, MTCH2, OR3A3, CENATAC, LMNB1,
HEPHL1, PABPC1, SMAD1, EID2, TRADD, TXLNA, TTC39B, SPAG9, TFIP11, TBC1D12, TLR7, TIGD5, MRPL57, TBL1XR1, PPIL4, NDUFAF4, CDC42BPB, YPEL4, NUDT7, CEP76, COG6, CSGALNACT2, SCRT2, C1QTNF5, TMEM184C,
PINX1, NPNT, NUAK2, SLC2A3, ACBD5, IMPA1, SIAH1, DESI2, ATP5MG, ZNF212, TEN1, FCER1A, GOLIM4, TTC23, MTUS1, PKD2, FYCO1, BRSK2, NDUFB6, C6orf47, ZNF559-ZNF177, OXGR1, PFKFB2, BRCC3, SAPCD2,
ATP2A2, KLHL12, FBXO43, DAPK3, POLR1B, ZNF326, EPHA8, AGPS, KDM4C, EXOC2, MANBA, RPP14, NRCAM, SLC5A6, FBXW8, MED24, STRA6, NR6A1, RAPGEF5, RHOBTB1, WRAP53, GHITM, LRCH1, TNKS2, LOC101928761,
SIAE, FSTL4, SUN2, EFCAB14, CLEC4F, PDCD10, ZBTB17, PTAR1, GLRX2, GOPC, ILRUN, UNC50, PEBP1, FOXO4, ADRA1D, LMX1A, SLC7A2, CERK, NPHP4, MRPL54, DHX29, TRIM65, CLTC, TOGARAM1, NDUFB3,
DHX16, MAP1LC3B, FBXO48, XAF1, TTC9, CBLB, CDV3, TRNP1, THEM6, RASSF6, TBC1D9, KLF8, TTLL7, MZB1, APOBEC2, ACOX2, IFFO1, C2CD3, ZNF800, SLC24A4, ATXN7L3, WTAP, ACTG2, XPO4, RIMS1,
GPCPD1, HSD17B1, C8A, PGS1, LRP4, NUDT17, PHF21A, PEDS1, SCN8A, VWA5B1, ADCK2, SLC3A2, CYTL1, SERTAD1, TTC28, RBFA, RIPOR3, ROBO2, REPS2, RUVBL1, SPATA4, KIF2B, POPDC1, GSPT1, RCOR1,
ABCA5, SLC7A8, ZBTB35, VIPR1, MLLT6, RGS6, USF3, ROBO3, DNAAF2, RAB34, HMGCL, TNNI2, MRPL52, ANKLE2, TGFBR3, LTB, ARL4D, SOCS4, FNDC4, CHCHD7, PHLDA2, R3HCC1L, SKIC8, MME, IGF1R,
FGFR1OP2, CDK14, DLGAP3, SLC4A10, MSH3, LRBA, RMND5A, PCDHB8, HS1BP3, DNAI2, NEK1, BRMS1, ACAD11, SNAP23, ZNF235, NSMCE2, REN, MRPL49, CLRN1, KHDC4, PAQR9, LUZP2, RGS7BP, WARS1, KLHL38,
KLK14, FBXW5, ERCC6L2, CPM, PC, DRG2, HDAC9, SECISBP2L, SEPTIN7, HHATL, ABCB8, KLHL40, SLC37A2, NFKBIL1, MKNK2, CCDC186, CENPP, TAF1B, PDHX, HS6ST1, CDCA5, SSNA1, GPRC6A, EHD1, INHBB,
GPR174, DKC1, TWIST1, PACSIN3, KCND1, MRPS25, LEMD3, ATP2B2, POLE4, CNPY1, TIPRL, UNC13D, MEGF9, TSC22D2, IL12B, MAPK8, BHLHE23, SPRED2, MRPL3, DDHD2, NREP, FOXK2, TLX3, PTN, NPAT,
POLR2J, SSTR3, LYSMD2, RFC2, MICU1, COXFA4, FNDC5, GLT1D1, PSMC3, PARG, GCAT, CDC42BPA, PRADC1, DDX60, RDM1, CRISP1, ENTREP2, NFATC4, GOT2, PGAP6, PSD4, CCR7

Gene list: periventricular stratum of PO2
